# PGP

Organism: Homo sapiens
Source: miEAA, NPInter mature

microRNAs (21):
hsa-miR-93-3p, hsa-miR-4297, hsa-miR-20a-3p, hsa-miR-526b-3p, hsa-miR-30e-3p, hsa-miR-30a-3p, hsa-miR-106a-3p, hsa-miR-519b-3p, hsa-miR-519a-3p, hsa-miR-106b-3p, hsa-miR-17-3p, hsa-miR-519c-3p, hsa-miR-519d-3p, hsa-miR-3164, hsa-miR-30c-1-3p, hsa-miR-3156-5p, hsa-miR-548t-5p, hsa-miR-30d-3p, hsa-miR-20b-3p, hsa-miR-548g-3p, hsa-miR-30b-3p
